DisGeNET Gene-Phenotype Associations
Organism: Homo sapiens
Source: Harmonizome
Gene-phenotype associations sourced from curated repositories, GWAS catalogues, animal models and the scientific literature

CRP, NT5E (Swallowing Painful)
PTGS1 (Sleep Fragmentation)
CCL5, CYP19A1, EGR1 (Tissue Adhesions)
ERBB2, H3-3A, H3C1, IDH2, LZTR1, TP53 (Glioma Susceptibility)
CACNA1C, PKD1L3, PKD2L1, TRPV4 (Taste Sour)
DAB1, MICOS10, MICOS10-NBL1, NBL1, PDE8B (Thyroid Function; Physiological activity and functions of the highly vascular thyroid gland, such as producing the thyroid hormones which are concerned in regulating the metabolic rate of the body. (Experimental Factor Ontology, EFO_0004296))
FAM111A, RB1 (Retinal Calcification; Deposition of calcium salts in the retina. (Human Phenotype Ontology, HP_0007862))
NDUFB5 (Diastolic Dysfunction)
ABCC8, GCK, INS, KCNJ11, PAX4, PDX1 (Beta-Cell Dysfunction)
MYH3 (Finger Contracture)
ABAT, PIGQ, ST7, TMEM186 (Seizures, Intractable)
TSHZ3 (Absent Peristalsis)
ASPG, PRKAR1B (Histidine Measurement)
CENPB (Uterine Dysfunction)
CELF4, MED12, NAA10, PPP2R1B, RIMS2 (Wrinkled Face)
FYB2 (Resistin Measurement; Is a quantification of resistin, a cytokine secreted by immune and epithelial cells in human and associated with obseity and type II diabetes by some studies (Experimental Factor Ontology, EFO_0004819))
OR2AG1 (Painful Scar)
APOC3, FADS1, FADS2, MBOAT7 (Phosphatidylinositol Measurement)
CDKN1C (Inspiration Function)
APOE (Apoe5 Variant)
CFH, CFHR4, CRB1, ZBTB41 (Hemopexin Measurement)
ALDH5A1, ATP7A, CNDP1, GDNF, PITX3, TP73 (Neurologic Dysfunction)
GALNS, GLB1 (Grayish Enamel; A grey discoloration of the dental enamel. (Human Phenotype Ontology, HP_0000683))
TUBB3 (Palmar Reflex)
RCN3 (Fructosamine Measurement)
FBXO34 (Galectin-3 Measurement)
ADGRE2, CDK14, CYP11B1, ELMO1, GML (Androstenedione Measurement)
ASPG, CCT4, PRODH, SUMF2 (Threonine Measurement)
ASPG, BBS9, PRKAR1B (Tryptophan Measurement)
SLC6A2 (Irritable Heart)
